Organism: Homo sapiens
Source: miEAA, GO Annotations indirect mature (part 1 of 2)

microRNAs (1834):
hsa-let-7a-2-3p, hsa-let-7a-3p, hsa-let-7a-5p, hsa-let-7b-3p, hsa-let-7b-5p, hsa-let-7c-3p, hsa-let-7c-5p, hsa-let-7d-5p, hsa-let-7e-5p, hsa-let-7f-1-3p, hsa-let-7f-2-3p, hsa-let-7f-5p, hsa-let-7g-3p, hsa-let-7g-5p, hsa-let-7i-5p, hsa-miR-1-3p, hsa-miR-1-5p, hsa-miR-100-3p, hsa-miR-100-5p, hsa-miR-101-3p, hsa-miR-101-5p, hsa-miR-103a-2-5p, hsa-miR-103a-3p, hsa-miR-105-5p, hsa-miR-106a-3p,
hsa-miR-106a-5p, hsa-miR-106b-3p, hsa-miR-106b-5p, hsa-miR-107, hsa-miR-10a-3p, hsa-miR-10a-5p, hsa-miR-10b-3p, hsa-miR-10b-5p, hsa-miR-1178-3p, hsa-miR-1179, hsa-miR-1180-5p, hsa-miR-1184, hsa-miR-1185-1-3p, hsa-miR-1185-2-3p, hsa-miR-1193, hsa-miR-1197, hsa-miR-1199-5p, hsa-miR-1200, hsa-miR-1202, hsa-miR-1205, hsa-miR-1207-3p, hsa-miR-1207-5p, hsa-miR-122-3p, hsa-miR-122-5p, hsa-miR-1224-3p,
hsa-miR-1224-5p, hsa-miR-1225-3p, hsa-miR-1225-5p, hsa-miR-1226-3p, hsa-miR-1226-5p, hsa-miR-1227-3p, hsa-miR-1228-3p, hsa-miR-1228-5p, hsa-miR-1229-3p, hsa-miR-1229-5p, hsa-miR-122b-3p, hsa-miR-1233-3p, hsa-miR-1233-5p, hsa-miR-1234-3p, hsa-miR-1236-3p, hsa-miR-1237-3p, hsa-miR-1237-5p, hsa-miR-1238-3p, hsa-miR-1238-5p, hsa-miR-124-3p, hsa-miR-124-5p, hsa-miR-1244, hsa-miR-1245a, hsa-miR-1245b-3p, hsa-miR-1247-3p,
hsa-miR-1248, hsa-miR-1249-5p, hsa-miR-1250-3p, hsa-miR-1251-3p, hsa-miR-1251-5p, hsa-miR-1252-3p, hsa-miR-1252-5p, hsa-miR-1253, hsa-miR-1255a, hsa-miR-1255b-2-3p, hsa-miR-1255b-5p, hsa-miR-1256, hsa-miR-1257, hsa-miR-1258, hsa-miR-125a-3p, hsa-miR-125a-5p, hsa-miR-125b-1-3p, hsa-miR-125b-2-3p, hsa-miR-125b-5p, hsa-miR-126-3p, hsa-miR-1260a, hsa-miR-1260b, hsa-miR-1262, hsa-miR-1264, hsa-miR-1266-3p,
hsa-miR-1266-5p, hsa-miR-1267, hsa-miR-127-5p, hsa-miR-1270, hsa-miR-1271-5p, hsa-miR-1272, hsa-miR-1273h-5p, hsa-miR-1275, hsa-miR-1276, hsa-miR-1277-5p, hsa-miR-1278, hsa-miR-1279, hsa-miR-128-3p, hsa-miR-1281, hsa-miR-1284, hsa-miR-1285-3p, hsa-miR-1287-3p, hsa-miR-1288-5p, hsa-miR-1289, hsa-miR-129-1-3p, hsa-miR-129-2-3p, hsa-miR-129-5p, hsa-miR-1293, hsa-miR-1294, hsa-miR-1295b-3p,
hsa-miR-1296-3p, hsa-miR-1296-5p, hsa-miR-1297, hsa-miR-1298-3p, hsa-miR-1298-5p, hsa-miR-1299, hsa-miR-1301-3p, hsa-miR-1303, hsa-miR-1304-3p, hsa-miR-1304-5p, hsa-miR-1305, hsa-miR-1306-5p, hsa-miR-1307-3p, hsa-miR-130a-3p, hsa-miR-130b-3p, hsa-miR-130b-5p, hsa-miR-132-3p, hsa-miR-132-5p, hsa-miR-1321, hsa-miR-1322, hsa-miR-1323, hsa-miR-1324, hsa-miR-133a-3p, hsa-miR-133a-5p, hsa-miR-133b,
hsa-miR-134-3p, hsa-miR-1343-3p, hsa-miR-135a-5p, hsa-miR-135b-3p, hsa-miR-135b-5p, hsa-miR-136-5p, hsa-miR-137-3p, hsa-miR-138-1-3p, hsa-miR-138-2-3p, hsa-miR-138-5p, hsa-miR-139-3p, hsa-miR-139-5p, hsa-miR-140-3p, hsa-miR-140-5p, hsa-miR-141-3p, hsa-miR-142-3p, hsa-miR-142-5p, hsa-miR-143-3p, hsa-miR-143-5p, hsa-miR-144-3p, hsa-miR-145-5p, hsa-miR-1468-3p, hsa-miR-146a-3p, hsa-miR-146a-5p, hsa-miR-146b-5p,
hsa-miR-1470, hsa-miR-147a, hsa-miR-148a-3p, hsa-miR-148a-5p, hsa-miR-148b-3p, hsa-miR-148b-5p, hsa-miR-149-3p, hsa-miR-149-5p, hsa-miR-150-5p, hsa-miR-151a-3p, hsa-miR-152-3p, hsa-miR-153-3p, hsa-miR-153-5p, hsa-miR-1537-3p, hsa-miR-1539, hsa-miR-154-5p, hsa-miR-155-3p, hsa-miR-155-5p, hsa-miR-15a-3p, hsa-miR-15a-5p, hsa-miR-15b-3p, hsa-miR-15b-5p, hsa-miR-16-1-3p, hsa-miR-16-2-3p, hsa-miR-16-5p,
hsa-miR-17-3p, hsa-miR-17-5p, hsa-miR-181a-2-3p, hsa-miR-181a-5p, hsa-miR-181b-5p, hsa-miR-181c-5p, hsa-miR-181d-5p, hsa-miR-182-5p, hsa-miR-1825, hsa-miR-1827, hsa-miR-183-5p, hsa-miR-184, hsa-miR-185-3p, hsa-miR-185-5p, hsa-miR-186-3p, hsa-miR-186-5p, hsa-miR-187-5p, hsa-miR-188-3p, hsa-miR-188-5p, hsa-miR-18a-3p, hsa-miR-18a-5p, hsa-miR-18b-5p, hsa-miR-1908-5p, hsa-miR-1909-3p, hsa-miR-1909-5p,
hsa-miR-190a-3p, hsa-miR-190a-5p, hsa-miR-190b-5p, hsa-miR-191-3p, hsa-miR-191-5p, hsa-miR-1910-3p, hsa-miR-1910-5p, hsa-miR-1911-3p, hsa-miR-1913, hsa-miR-1914-3p, hsa-miR-1915-3p, hsa-miR-192-3p, hsa-miR-192-5p, hsa-miR-193a-3p, hsa-miR-193b-3p, hsa-miR-193b-5p, hsa-miR-194-3p, hsa-miR-194-5p, hsa-miR-195-3p, hsa-miR-195-5p, hsa-miR-196a-3p, hsa-miR-196a-5p, hsa-miR-196b-3p, hsa-miR-196b-5p, hsa-miR-197-3p,
hsa-miR-197-5p, hsa-miR-1972, hsa-miR-1976, hsa-miR-199a-3p, hsa-miR-199b-3p, hsa-miR-19a-3p, hsa-miR-19a-5p, hsa-miR-19b-1-5p, hsa-miR-19b-2-5p, hsa-miR-19b-3p, hsa-miR-200a-3p, hsa-miR-200b-3p, hsa-miR-200c-3p, hsa-miR-200c-5p, hsa-miR-202-3p, hsa-miR-202-5p, hsa-miR-203a-3p, hsa-miR-203b-3p, hsa-miR-203b-5p, hsa-miR-204-3p, hsa-miR-204-5p, hsa-miR-205-3p, hsa-miR-205-5p, hsa-miR-2052, hsa-miR-2053,
hsa-miR-2054, hsa-miR-206, hsa-miR-208a-3p, hsa-miR-208b-3p, hsa-miR-20a-3p, hsa-miR-20a-5p, hsa-miR-20b-3p, hsa-miR-20b-5p, hsa-miR-21-3p, hsa-miR-21-5p, hsa-miR-210-3p, hsa-miR-210-5p, hsa-miR-211-3p, hsa-miR-211-5p, hsa-miR-2113, hsa-miR-2114-5p, hsa-miR-2115-3p, hsa-miR-2115-5p, hsa-miR-2116-5p, hsa-miR-2117, hsa-miR-212-3p, hsa-miR-214-3p, hsa-miR-214-5p, hsa-miR-215-3p, hsa-miR-215-5p,
hsa-miR-216a-3p, hsa-miR-216a-5p, hsa-miR-216b-5p, hsa-miR-217-5p, hsa-miR-218-2-3p, hsa-miR-218-5p, hsa-miR-219a-1-3p, hsa-miR-219a-2-3p, hsa-miR-219b-3p, hsa-miR-22-3p, hsa-miR-22-5p, hsa-miR-221-3p, hsa-miR-221-5p, hsa-miR-222-3p, hsa-miR-222-5p, hsa-miR-223-3p, hsa-miR-223-5p, hsa-miR-224-3p, hsa-miR-224-5p, hsa-miR-2276-5p, hsa-miR-2278, hsa-miR-2355-3p, hsa-miR-2392, hsa-miR-23a-3p, hsa-miR-23a-5p,
hsa-miR-23b-3p, hsa-miR-23b-5p, hsa-miR-24-1-5p, hsa-miR-24-2-5p, hsa-miR-24-3p, hsa-miR-2467-3p, hsa-miR-2467-5p, hsa-miR-25-3p, hsa-miR-25-5p, hsa-miR-2681-3p, hsa-miR-2681-5p, hsa-miR-2682-5p, hsa-miR-26a-1-3p, hsa-miR-26a-2-3p, hsa-miR-26a-5p, hsa-miR-26b-3p, hsa-miR-26b-5p, hsa-miR-27a-3p, hsa-miR-27b-3p, hsa-miR-28-5p, hsa-miR-2861, hsa-miR-2909, hsa-miR-296-3p, hsa-miR-296-5p, hsa-miR-297,
hsa-miR-298, hsa-miR-299-3p, hsa-miR-29a-3p, hsa-miR-29a-5p, hsa-miR-29b-1-5p, hsa-miR-29b-2-5p, hsa-miR-29b-3p, hsa-miR-29c-3p, hsa-miR-300, hsa-miR-301a-3p, hsa-miR-301a-5p, hsa-miR-301b-3p, hsa-miR-301b-5p, hsa-miR-302a-3p, hsa-miR-302a-5p, hsa-miR-302b-3p, hsa-miR-302c-3p, hsa-miR-302d-3p, hsa-miR-302e, hsa-miR-302f, hsa-miR-3064-3p, hsa-miR-3065-5p, hsa-miR-3074-5p, hsa-miR-30a-3p, hsa-miR-30a-5p,
hsa-miR-30b-3p, hsa-miR-30b-5p, hsa-miR-30c-1-3p, hsa-miR-30c-2-3p, hsa-miR-30c-5p, hsa-miR-30d-3p, hsa-miR-30d-5p, hsa-miR-30e-3p, hsa-miR-30e-5p, hsa-miR-31-3p, hsa-miR-31-5p, hsa-miR-3115, hsa-miR-3117-3p, hsa-miR-3117-5p, hsa-miR-3120-3p, hsa-miR-3121-3p, hsa-miR-3121-5p, hsa-miR-3122, hsa-miR-3123, hsa-miR-3124-3p, hsa-miR-3125, hsa-miR-3126-3p, hsa-miR-3126-5p, hsa-miR-3127-3p, hsa-miR-3128,
hsa-miR-3129-3p, hsa-miR-3129-5p, hsa-miR-3132, hsa-miR-3133, hsa-miR-3134, hsa-miR-3135b, hsa-miR-3136-5p, hsa-miR-3138, hsa-miR-3139, hsa-miR-3140-3p, hsa-miR-3140-5p, hsa-miR-3145-3p, hsa-miR-3145-5p, hsa-miR-3146, hsa-miR-3148, hsa-miR-3149, hsa-miR-3150b-3p, hsa-miR-3152-3p, hsa-miR-3152-5p, hsa-miR-3153, hsa-miR-3154, hsa-miR-3156-3p, hsa-miR-3157-5p, hsa-miR-3158-5p, hsa-miR-3161,
hsa-miR-3162-3p, hsa-miR-3162-5p, hsa-miR-3163, hsa-miR-3164, hsa-miR-3165, hsa-miR-3169, hsa-miR-3173-3p, hsa-miR-3174, hsa-miR-3177-5p, hsa-miR-3179, hsa-miR-3180, hsa-miR-3180-3p, hsa-miR-3180-5p, hsa-miR-3183, hsa-miR-3184-5p, hsa-miR-3185, hsa-miR-3187-3p, hsa-miR-3187-5p, hsa-miR-3188, hsa-miR-3189-3p, hsa-miR-3190-3p, hsa-miR-3190-5p, hsa-miR-3191-5p, hsa-miR-3192-3p, hsa-miR-3192-5p,
hsa-miR-3193, hsa-miR-3194-3p, hsa-miR-3194-5p, hsa-miR-3195, hsa-miR-3196, hsa-miR-3198, hsa-miR-3199, hsa-miR-32-3p, hsa-miR-32-5p, hsa-miR-3200-3p, hsa-miR-3200-5p, hsa-miR-3201, hsa-miR-3202, hsa-miR-320a-3p, hsa-miR-320b, hsa-miR-320c, hsa-miR-323a-3p, hsa-miR-323a-5p, hsa-miR-324-3p, hsa-miR-324-5p, hsa-miR-326, hsa-miR-328-5p, hsa-miR-329-3p, hsa-miR-329-5p, hsa-miR-330-3p,
hsa-miR-330-5p, hsa-miR-331-3p, hsa-miR-331-5p, hsa-miR-335-3p, hsa-miR-335-5p, hsa-miR-337-3p, hsa-miR-338-3p, hsa-miR-338-5p, hsa-miR-339-3p, hsa-miR-339-5p, hsa-miR-33a-3p, hsa-miR-33a-5p, hsa-miR-33b-5p, hsa-miR-340-3p, hsa-miR-340-5p, hsa-miR-342-3p, hsa-miR-342-5p, hsa-miR-345-3p, hsa-miR-346, hsa-miR-34a-3p, hsa-miR-34a-5p, hsa-miR-34b-3p, hsa-miR-34b-5p, hsa-miR-34c-3p, hsa-miR-34c-5p,
hsa-miR-3529-3p, hsa-miR-3529-5p, hsa-miR-3605-5p, hsa-miR-3606-3p, hsa-miR-3606-5p, hsa-miR-3609, hsa-miR-361-3p, hsa-miR-3611, hsa-miR-3612, hsa-miR-3613-3p, hsa-miR-3614-3p, hsa-miR-3614-5p, hsa-miR-3616-3p, hsa-miR-3617-5p, hsa-miR-3619-3p, hsa-miR-3619-5p, hsa-miR-362-3p, hsa-miR-362-5p, hsa-miR-3620-3p, hsa-miR-3621, hsa-miR-3622a-3p, hsa-miR-3622a-5p, hsa-miR-3622b-3p, hsa-miR-3622b-5p, hsa-miR-363-3p,
hsa-miR-363-5p, hsa-miR-3646, hsa-miR-3650, hsa-miR-3651, hsa-miR-3652, hsa-miR-3655, hsa-miR-3658, hsa-miR-365a-3p, hsa-miR-365a-5p, hsa-miR-365b-5p, hsa-miR-3660, hsa-miR-3662, hsa-miR-3663-3p, hsa-miR-3663-5p, hsa-miR-3664-3p, hsa-miR-3665, hsa-miR-3666, hsa-miR-3667-3p, hsa-miR-3667-5p, hsa-miR-367-3p, hsa-miR-367-5p, hsa-miR-3672, hsa-miR-3675-3p, hsa-miR-3675-5p, hsa-miR-3679-3p,
hsa-miR-3680-3p, hsa-miR-3680-5p, hsa-miR-3681-3p, hsa-miR-3682-5p, hsa-miR-3684, hsa-miR-3685, hsa-miR-3686, hsa-miR-3688-3p, hsa-miR-3688-5p, hsa-miR-3689a-3p, hsa-miR-3689a-5p, hsa-miR-3689b-3p, hsa-miR-3689b-5p, hsa-miR-3689c, hsa-miR-3689d, hsa-miR-3689e, hsa-miR-3689f, hsa-miR-369-3p, hsa-miR-3690, hsa-miR-3691-3p, hsa-miR-3691-5p, hsa-miR-3692-3p, hsa-miR-3692-5p, hsa-miR-370-3p, hsa-miR-3713,
hsa-miR-371a-3p, hsa-miR-371a-5p, hsa-miR-371b-3p, hsa-miR-371b-5p, hsa-miR-372-3p, hsa-miR-372-5p, hsa-miR-373-3p, hsa-miR-373-5p, hsa-miR-374a-5p, hsa-miR-374b-3p, hsa-miR-374b-5p, hsa-miR-374c-5p, hsa-miR-375-3p, hsa-miR-376a-3p, hsa-miR-376b-3p, hsa-miR-376c-3p, hsa-miR-377-3p, hsa-miR-377-5p, hsa-miR-378a-3p, hsa-miR-378a-5p, hsa-miR-378g, hsa-miR-378j, hsa-miR-379-3p, hsa-miR-379-5p, hsa-miR-380-3p,
hsa-miR-381-3p, hsa-miR-382-3p, hsa-miR-382-5p, hsa-miR-383-3p, hsa-miR-383-5p, hsa-miR-384, hsa-miR-3907, hsa-miR-3908, hsa-miR-3910, hsa-miR-3911, hsa-miR-3912-5p, hsa-miR-3913-3p, hsa-miR-3913-5p, hsa-miR-3915, hsa-miR-3916, hsa-miR-3918, hsa-miR-3921, hsa-miR-3922-5p, hsa-miR-3924, hsa-miR-3925-3p, hsa-miR-3925-5p, hsa-miR-3926, hsa-miR-3927-3p, hsa-miR-3928-3p, hsa-miR-3929,
hsa-miR-3934-3p, hsa-miR-3934-5p, hsa-miR-3937, hsa-miR-3938, hsa-miR-3940-5p, hsa-miR-3941, hsa-miR-3942-3p, hsa-miR-3942-5p, hsa-miR-3943, hsa-miR-3945, hsa-miR-3972, hsa-miR-3973, hsa-miR-3974, hsa-miR-3975, hsa-miR-3976, hsa-miR-3978, hsa-miR-409-3p, hsa-miR-409-5p, hsa-miR-410-3p, hsa-miR-411-3p, hsa-miR-411-5p, hsa-miR-412-3p, hsa-miR-421, hsa-miR-423-3p, hsa-miR-423-5p,
hsa-miR-424-3p, hsa-miR-424-5p, hsa-miR-425-5p, hsa-miR-4251, hsa-miR-4252, hsa-miR-4253, hsa-miR-4254, hsa-miR-4257, hsa-miR-4258, hsa-miR-4262, hsa-miR-4263, hsa-miR-4264, hsa-miR-4266, hsa-miR-4267, hsa-miR-4268, hsa-miR-4269, hsa-miR-4270, hsa-miR-4271, hsa-miR-4272, hsa-miR-4273, hsa-miR-4274, hsa-miR-4275, hsa-miR-4276, hsa-miR-4277, hsa-miR-4279,
hsa-miR-4280, hsa-miR-4282, hsa-miR-4283, hsa-miR-4284, hsa-miR-4285, hsa-miR-4286, hsa-miR-4287, hsa-miR-4289, hsa-miR-429, hsa-miR-4290, hsa-miR-4291, hsa-miR-4292, hsa-miR-4294, hsa-miR-4295, hsa-miR-4297, hsa-miR-4299, hsa-miR-4300, hsa-miR-4301, hsa-miR-4302, hsa-miR-4303, hsa-miR-4305, hsa-miR-4306, hsa-miR-4307, hsa-miR-4308, hsa-miR-4309,
hsa-miR-431-5p, hsa-miR-4310, hsa-miR-4311, hsa-miR-4314, hsa-miR-4316, hsa-miR-4319, hsa-miR-432-3p, hsa-miR-432-5p, hsa-miR-4320, hsa-miR-4323, hsa-miR-4324, hsa-miR-4325, hsa-miR-4326, hsa-miR-4327, hsa-miR-4329, hsa-miR-4330, hsa-miR-4418, hsa-miR-4421, hsa-miR-4422, hsa-miR-4423-5p, hsa-miR-4424, hsa-miR-4425, hsa-miR-4426, hsa-miR-4427, hsa-miR-4428,
hsa-miR-4430, hsa-miR-4432, hsa-miR-4433a-3p, hsa-miR-4433b-3p, hsa-miR-4433b-5p, hsa-miR-4434, hsa-miR-4435, hsa-miR-4437, hsa-miR-4438, hsa-miR-4439, hsa-miR-4441, hsa-miR-4443, hsa-miR-4446-3p, hsa-miR-4446-5p, hsa-miR-4447, hsa-miR-4448, hsa-miR-4450, hsa-miR-4451, hsa-miR-4454, hsa-miR-4455, hsa-miR-4456, hsa-miR-4457, hsa-miR-4458, hsa-miR-4460, hsa-miR-4463,
hsa-miR-4464, hsa-miR-4465, hsa-miR-4468, hsa-miR-4469, hsa-miR-4470, hsa-miR-4471, hsa-miR-4472, hsa-miR-4473, hsa-miR-4474-3p, hsa-miR-4475, hsa-miR-4476, hsa-miR-4477a, hsa-miR-4477b, hsa-miR-4478, hsa-miR-448, hsa-miR-4480, hsa-miR-4481, hsa-miR-4483, hsa-miR-4485-5p, hsa-miR-4486, hsa-miR-4488, hsa-miR-4489, hsa-miR-4491, hsa-miR-4492, hsa-miR-4494,
hsa-miR-4495, hsa-miR-4496, hsa-miR-4498, hsa-miR-4499, hsa-miR-449a, hsa-miR-449b-5p, hsa-miR-449c-5p, hsa-miR-4500, hsa-miR-4501, hsa-miR-4502, hsa-miR-4504, hsa-miR-4505, hsa-miR-4506, hsa-miR-4507, hsa-miR-4509, hsa-miR-450a-1-3p, hsa-miR-450b-3p, hsa-miR-450b-5p, hsa-miR-4510, hsa-miR-4513, hsa-miR-4514, hsa-miR-4516, hsa-miR-4517, hsa-miR-4518, hsa-miR-4519,
hsa-miR-451a, hsa-miR-452-3p, hsa-miR-4520-3p, hsa-miR-4523, hsa-miR-4524a-3p, hsa-miR-4524a-5p, hsa-miR-4524b-3p, hsa-miR-4524b-5p, hsa-miR-4525, hsa-miR-4526, hsa-miR-4527, hsa-miR-4528, hsa-miR-4530, hsa-miR-4531, hsa-miR-4533, hsa-miR-4534, hsa-miR-4536-5p, hsa-miR-4537, hsa-miR-454-3p, hsa-miR-454-5p, hsa-miR-455-3p, hsa-miR-4633-5p, hsa-miR-4635, hsa-miR-4638-5p, hsa-miR-4639-3p,
hsa-miR-4640-3p, hsa-miR-4641, hsa-miR-4642, hsa-miR-4643, hsa-miR-4644, hsa-miR-4645-3p, hsa-miR-4645-5p, hsa-miR-4646-3p, hsa-miR-4646-5p, hsa-miR-4647, hsa-miR-4648, hsa-miR-4649-3p, hsa-miR-4649-5p, hsa-miR-4650-3p, hsa-miR-4650-5p, hsa-miR-4651, hsa-miR-4653-3p, hsa-miR-4653-5p, hsa-miR-4654, hsa-miR-4655-3p, hsa-miR-4656, hsa-miR-4657, hsa-miR-4658, hsa-miR-4659a-3p, hsa-miR-4659a-5p,
hsa-miR-4659b-3p, hsa-miR-4659b-5p, hsa-miR-466, hsa-miR-4660, hsa-miR-4661-3p, hsa-miR-4662a-3p, hsa-miR-4662a-5p, hsa-miR-4662b, hsa-miR-4663, hsa-miR-4664-5p, hsa-miR-4665-5p, hsa-miR-4666a-3p, hsa-miR-4666b, hsa-miR-4667-3p, hsa-miR-4667-5p, hsa-miR-4668-3p, hsa-miR-4668-5p, hsa-miR-4670-3p, hsa-miR-4671-3p, hsa-miR-4672, hsa-miR-4673, hsa-miR-4674, hsa-miR-4676-5p, hsa-miR-4677-3p, hsa-miR-4677-5p,
hsa-miR-4678, hsa-miR-4679, hsa-miR-4680-3p, hsa-miR-4680-5p, hsa-miR-4682, hsa-miR-4683, hsa-miR-4684-5p, hsa-miR-4685-3p, hsa-miR-4685-5p, hsa-miR-4687-5p, hsa-miR-4688, hsa-miR-4689, hsa-miR-4690-3p, hsa-miR-4692, hsa-miR-4693-3p, hsa-miR-4694-3p, hsa-miR-4695-3p, hsa-miR-4695-5p, hsa-miR-4696, hsa-miR-4697-3p, hsa-miR-4697-5p, hsa-miR-4698, hsa-miR-4699-3p, hsa-miR-4699-5p, hsa-miR-4700-3p,
hsa-miR-4700-5p, hsa-miR-4701-3p, hsa-miR-4701-5p, hsa-miR-4703-5p, hsa-miR-4704-3p, hsa-miR-4705, hsa-miR-4706, hsa-miR-4707-3p, hsa-miR-4708-3p, hsa-miR-4708-5p, hsa-miR-4709-3p, hsa-miR-4710, hsa-miR-4711-3p, hsa-miR-4712-5p, hsa-miR-4713-5p, hsa-miR-4714-3p, hsa-miR-4714-5p, hsa-miR-4715-3p, hsa-miR-4716-5p, hsa-miR-4717-3p, hsa-miR-4717-5p, hsa-miR-4719, hsa-miR-4720-5p, hsa-miR-4721, hsa-miR-4722-3p,
hsa-miR-4722-5p, hsa-miR-4723-3p, hsa-miR-4723-5p, hsa-miR-4724-5p, hsa-miR-4725-3p, hsa-miR-4726-3p, hsa-miR-4728-5p, hsa-miR-4729, hsa-miR-4731-3p, hsa-miR-4731-5p, hsa-miR-4732-3p, hsa-miR-4732-5p, hsa-miR-4733-3p, hsa-miR-4733-5p, hsa-miR-4735-5p, hsa-miR-4736, hsa-miR-4738-3p, hsa-miR-4739, hsa-miR-4740-3p, hsa-miR-4742-5p, hsa-miR-4744, hsa-miR-4745-5p, hsa-miR-4747-5p, hsa-miR-4748, hsa-miR-4749-3p

microRNA set: apoptotic process (GO:0006915)
